KSR1 (kinase suppressor of ras 1)
Homo sapiens, KEA3, PhosphoSitePlus 2021 library

Content: substrates from PhosphoSitePlus

Substrates (1):
RAF1
